anterior pro-rhombomere
Mus musculus, Alliance of Genome Resources curated wild-type expression

Identifier: EMAPA:16149
Parent terms: part of future hindbrain
Child terms with annotated genes: anterior pro-rhombomere floor plate (2); anterior pro-rhombomere neural fold (13)
Aspect: anatomical structure

Genes expressed here (13):
- Celsr2 (cadherin, EGF LAG seven-pass G-type receptor 2): (TS12, RNA in situ) PMID:11677057
- Crabp1 (cellular retinoic acid binding protein I): (TS12, RNA in situ) PMID:1333403
- Cyp26b1 (cytochrome P450, family 26, subfamily b, polypeptide 1): (TS12, RNA in situ) PMID:12915310
- Cyp26c1 (cytochrome P450, family 26, subfamily c, polypeptide 1): (TS12, RNA in situ) PMID:12915310
- Egr2 (early growth response 2): (TS12, knock-in reporter) PMID:7903221; (TS12, RNA in situ) PMID:1688180; 6 more
- Epha4 (Eph receptor A4): (TS12, RNA in situ) PMID:1295734
- Epha7 (Eph receptor A7): (TS12, RNA in situ) PMID:8806819
- Hoxa1 (homeobox A1): (TS12, RNA in situ) PMID:1688181
- Hoxb1 (homeobox B1): (TS12, RNA in situ) PMID:1688181
- Hoxb2 (homeobox B2): (TS13, RNA in situ) PMID:7903221; (TS12, RNA in situ) PMID:1688181
- Lfng (LFNG O-fucosylpeptide 3-beta-N-acetylglucosaminyltransferase): (TS12, RNA in situ) PMID:9187150
- Mfng (MFNG O-fucosylpeptide 3-beta-N-acetylglucosaminyltransferase): (TS12, RNA in situ) PMID:9187150
- Scube2 (signal peptide, CUB domain, EGF-like 2): (TS12, RNA in situ) PMID:11287194

Further genes annotated to more specific terms (13):
Fgf8, Fgfr1, Sfn, Mab21l2, Tcf12, Sall1, Zeb1, Frat1, Dlx5, Lefty1, Itga4, Pecam1, Sox1
